Organism: Homo sapiens
Source: Alliance of Genome Resources disease annotations
Evidence codes: IAGP association of genotype and phenotype

Associated genes (1):
- ZPBP (zona pellucida binding protein): implicated, IAGP

Disease: spermatogenic failure 66
A spermatogenic failure characterized by total globozoospermia that has material basis in homozygous mutation in the ZPBP gene on chromosome 7p12.2.
Identifier: DOID:0070565
Synonyms: SPGF66; ZPBP-RELATED CONDITION
Parent terms: is a autosomal recessive disease; is a male infertility due to globozoospermia
